Organism: Homo sapiens
Source: Harmonizome dataset GO Biological Process Annotations 2023
Set type: biological process
Association: gene-biological process associations from curated gene annotations
Measurement: association by literature curation

Genes (15):
CENPE, CENPF, CENPQ, GEM, INCENP, KIF22, KIF2B, KIF2C, MAP1S, NDC80, NDE1, NDEL1, SACK1D, SPICE1, TRAPPC12

Gene set: establishment of chromosome localization
The directed movement of a chromosome to a specific location. (Gene Ontology, GO_0051303)
Link: http://amigo.geneontology.org/amigo/term/GO_0051303
